Phenotype: abnormal carpal bone morphology
Species: Mus musculus
Database: Mouse Genome Informatics, Mammalian Phenotype annotations of single-gene genotypes
Description: any structural anomaly of the nine nodular bones of the joint between the forelimb bones and the front paws/hands consisting of the scapholunar, triangular, greater multiangular, lesser multiangular, capitate, hamate, centrale and the sesamoids
Identifier: MP:0000554
Parent terms: is a abnormal autopod morphology; is a abnormal limb bone morphology
Child terms with annotated genes: absent carpal bone (5); fused carpal bones (17); abnormal triquetrum morphology (3)

Genes whose perturbation gives this phenotype (30):
- Bmpr1b (bone morphogenetic protein receptor, type 1B): Bmpr1b<tm1Kml>/Bmpr1b<tm1Kml> PMID:10631182
- Ccn3 (cellular communication network factor 3): Ccn3<tm1Cabo>/Ccn3<+> PMID:18289368; Ccn3<tm1Cabo>/Ccn3<tm1Cabo> PMID:18289368
- Chsy1 (chondroitin sulfate synthase 1): Chsy1<tm1Lex>/Chsy1<tm1Lex> PMID:22280990
- Colgalt1 (collagen beta(1-O)galactosyltransferase 1): Colgalt1<fosse>/Colgalt1<fosse> PMID:29208648
- Cyp51 (cytochrome P450, family 51): Cyp51<tm1.1Bfro>/Cyp51<tm1.1Bfro> PMID:21705796
- Dbf (doublefoot): Dbf/Dbf<+> PMID:9758139
- Evx2 (even-skipped homeobox 2): Evx2<tm1Ddu>/Evx2<tm1Ddu> PMID:8978698; Evx2/Hoxd13<tm5.1(Hoxd11/lacZ)Ddu>/Evx2/Hoxd13<tm5.1(Hoxd11/lacZ)Ddu> PMID:8674109
- Fbn2 (fibrillin 2): Fbn2<timon>/Fbn2<timon> PMID:29208648
- Fgfr1 (fibroblast growth factor receptor 1): Fgfr1<tm2Jrt>/Fgfr1<tm2Jrt> PMID:9694798; Fgfr1<tm1Jrt>/Fgfr1<tm2Jrt> PMID:9694798; Fgfr1<tm4Jrt>/Fgfr1<tm4Jrt> PMID:9694798
- Fmn1 (formin 1): Fmn1<ld-3J>/Fmn1<ld-3J>
- Foxc1 (forkhead box C1): Foxc1<ch>/Foxc1<ch>
- Gdf5 (growth differentiation factor 5): Gdf5<bp-3J>/Gdf5<bp-3J> PMID:8145850; Gdf5<bp-J>/Gdf5<bp-J> PMID:8145850
- Gdf6 (growth differentiation factor 6): Gdf6<tm1Kng>/Gdf6<tm1Kng> PMID:12606286
- Hotair (HOX transcript antisense RNA (non-protein coding)): Hotair<tm1.1Hyc>/Hotair<tm1.1Hyc> PMID:24075995
- Hoxa11 (homeobox A11): Hoxa11<tm1Ssp>/Hoxa11<+> PMID:9250683; Hoxa11<tm2.1(Hoxa13)Ssp>/Hoxa11<tm2.1(Hoxa13)Ssp> PMID:11688568; Hoxa11<tm1Ssp>/Hoxa11<tm1Ssp> PMID:11688568
- Hoxa13 (homeobox A13): Hoxa13<Hd>/Hoxa13<Hd> PMID:5519671; Hoxa13<tm1Ipc>/Hoxa13<tm1Ipc> PMID:8898214; Hoxa13<tm2Ipc>/Hoxa13<tm2Ipc> PMID:8898214
- Hoxd11 (homeobox D11): Hoxd11<tm2Ddu>/Hoxd11<tm2Ddu> PMID:9250683; Hoxd11<tm1Ipc>/Hoxd11<tm2Ddu> PMID:9250683; Hoxd11<tm1Ipc>/Hoxd11<tm1Ipc> PMID:7816839
- Hoxd12 (homeobox D12): Hoxd12<tm1Mrc>/Hoxd12<tm1Mrc> PMID:8620844
- Hoxd13 (homeobox D13): Hoxd13<tm1Ddu>/Hoxd13<tm1Ddu> PMID:8106170; Hoxd13<tm1Mrc>/Hoxd13<+> PMID:8620844; Hoxd13<tm1Ddu>/Hoxd13<tm1Ddu> PMID:9659925; 3 more
- Ift88 (intraflagellar transport 88): Ift88<Tg737Rpw>/Ift88<Tg737Rpw> PMID:12701101
- lgl (legless): lgl/lgl PMID:3406741
- Lmbr1 (limb region 1): Lmbr1<tm1Kng>/Lmbr1<tm1Kng> PMID:11606546
- Mdga2 (MAM domain containing glycosylphosphatidylinositol anchor 2): Mdga2<Adp>/Mdga2<+> PMID:2090433
- Morc2a (microrchidia 2A): Morc2a<em1(IMPC)Wtsi>/Morc2a<em1(IMPC)Wtsi>
- Npr3 (natriuretic peptide receptor 3): Npr3<stri>/Npr3<stri> PMID:10468599
- Os (oligosyndactylism): Os/Os<+>
- Sall1 (spalt like transcription factor 1): Sall1<tm1Mrau>/Sall1<+> PMID:12915476; Sall1<tm1.1Mrau>/Sall1<+> PMID:18470945
- Sall4 (spalt like transcription factor 4): Sall4<Gt(XE027)Byg>/Sall4<+> PMID:16380715
- Smad3 (SMAD family member 3): Smad3<tm1Xfw>/Smad3<tm1Xfw> PMID:10082515
- Tbx5 (T-box 5): Tbx5<tm1.1Jse>/Tbx5<+> PMID:11572777

Further genes annotated to more specific terms (11):
- cl
- Col1a1 (collagen, type I, alpha 1)
- Enpp1 (ectonucleotide pyrophosphatase/phosphodiesterase 1)
- Flnb (filamin, beta)
- Gli3 (GLI-Kruppel family member GLI3)
- Ihh (Indian hedgehog)
- Mirc1
- Tbx3 (T-box 3)
- Trp63 (transformation related protein 63)
- Zeb1 (zinc finger E-box binding homeobox 1)
- Zic2 (zinc finger protein of the cerebellum 2)
